Organism: Homo sapiens
Source: miEAA, GO Annotations indirect mature

microRNAs (88):
- hsa-miR-503-5p
- hsa-miR-107
- hsa-miR-7156-5p
- hsa-miR-3665
- hsa-miR-4482-3p
- hsa-miR-7515
- hsa-miR-219a-5p
- hsa-miR-26b-5p
- hsa-miR-6852-5p
- hsa-miR-103a-3p
- hsa-miR-130b-5p
- hsa-miR-6767-3p
- hsa-miR-6867-5p
- hsa-miR-5706
- hsa-miR-1343-3p
- hsa-miR-939-3p
- hsa-miR-5010-3p
- hsa-miR-4670-3p
- hsa-miR-6823-5p
- hsa-miR-3154
- hsa-miR-4662a-5p
- hsa-miR-574-5p
- hsa-miR-1299
- hsa-miR-657
- hsa-miR-6749-3p
- hsa-miR-223-5p
- hsa-miR-548c-3p
- hsa-miR-330-3p
- hsa-miR-6777-3p
- hsa-miR-143-5p
- hsa-miR-7159-3p
- hsa-miR-6128
- hsa-miR-670-3p
- hsa-miR-493-5p
- hsa-miR-744-3p
- hsa-miR-24-3p
- hsa-miR-516a-3p
- hsa-miR-6739-3p
- hsa-miR-668-3p
- hsa-miR-6861-5p
- hsa-miR-6794-3p
- hsa-miR-4668-3p
- hsa-miR-615-3p
- hsa-miR-370-5p
- hsa-miR-122-5p
- hsa-miR-3944-5p
- hsa-miR-573
- hsa-miR-6733-3p
- hsa-miR-6742-3p
- hsa-miR-4691-5p
- hsa-miR-1225-3p
- hsa-miR-2115-5p
- hsa-miR-3613-5p
- hsa-miR-296-3p
- hsa-miR-4639-3p
- hsa-let-7a-2-3p
- hsa-let-7g-3p
- hsa-miR-6783-3p
- hsa-miR-4782-5p
- hsa-miR-553
- hsa-miR-555
- hsa-miR-516b-5p
- hsa-miR-147a
- hsa-miR-545-3p
- hsa-let-7c-3p
- hsa-miR-542-3p
- hsa-miR-3616-5p
- hsa-miR-4302
- hsa-miR-335-5p
- hsa-miR-3651
- hsa-miR-4677-5p
- hsa-miR-516b-3p
- hsa-miR-1238-3p
- hsa-miR-192-5p
- hsa-miR-3977
- hsa-miR-7162-5p
- hsa-miR-2113
- hsa-miR-215-5p
- hsa-miR-4273
- hsa-miR-875-3p
- hsa-miR-193b-3p
- hsa-miR-4284
- hsa-miR-6792-3p
- hsa-miR-6818-5p
- hsa-miR-6757-5p
- hsa-miR-138-2-3p
- hsa-miR-7705
- hsa-miR-23a-3p

microRNA set: cellular response to zinc ion (GO:0071294)
